Gene list: serine-type endopeptidase activity (GO:0004252)
Species: Caenorhabditis elegans
Database: WormEnrichr library Coexpression Predicted GO Molecular Function 2018
Set type: genes predicted for the term from their co-expression with genes already linked to it

Genes (200):
odr-10, kvs-3, dop-3, Y67D8C.9, ser-1, snt-4, aex-6, kcnl-2, daf-37, unc-80, camt-1, cest-19, ckk-1, lgc-30, pac-1, tbc-17, unc-49, daf-2, gar-3, H10E21.5, gbb-2, lron-14, amt-3, cho-1, egl-19,
snt-3, nmr-1, pck-1, acr-19, dsh-1, plx-1, cha-1, pitp-1, glc-4, lgc-46, unc-18, gpa-7, tmc-1, cccp-1, ser-3, snt-1, dop-5, che-3, unc-16, cpna-5, sbt-1, hda-4, twk-13, gbb-1, npr-23,
sad-1, glc-3, plc-1, rpm-1, klu-2, cca-1, cfi-1, klu-1, syd-1, F10E7.9, let-526, unc-43, tag-180, mnk-1, lgc-50, lgc-56, lit-1, rund-1, mvk-1, nac-3, mapk-15, dop-6, T04C9.1, ckr-2, unc-104,
unc-25, mec-2, kcc-2, marc-5, pde-6, clip-1, lgc-39, gnrr-4, mec-4, tbc-16, lin-14, flp-18, dop-2, dgk-1, cat-1, rgs-1, egl-2, egl-30, arrd-17, dep-1, acr-5, zfp-3, unc-2, daf-4, dlk-1,
unc-9, acc-4, egl-36, pde-1, dyn-1, ser-4, tbc-8, lgc-57, tpa-1, unc-31, epc-1, twk-39, lgc-31, sea-2, twk-29, slo-1, cmk-1, tba-5, kcnl-1, tyra-3, shl-1, spsb-1, pkc-1, glr-3, inx-1,
sta-1, trp-1, eat-4, cdk-14, unc-7, kin-2, daf-3, osm-3, nhr-6, sma-9, gpcp-1, avr-14, mgl-1, trp-2, unc-68, zfh-2, mgl-2, mef-2, eat-16, crh-1, unc-47, ccb-1, cpna-4, ida-1, cal-4,
ncl-1, npr-3, rab-3, flp-1, sulp-1, seb-3, unc-13, best-22, unc-10, unc-36, hif-1, gar-1, dkf-2, Y52B11A.4, pdfr-1, ser-5, ubc-21, unc-73, glr-5, stn-1, dat-1, mod-1, K11H12.9, mgl-3, unc-103,
ptl-1, abts-3, ceh-17, npr-14, jnk-1, F21D12.3, tom-1, abts-1, aat-5, egl-47, ncx-4, ubc-17, M03C11.1, lgc-37, ocr-1, aex-3, gar-2, egl-21, trk-1, unc-32, shw-3, ptp-3, unc-77, pde-4, tax-6
